Relations of Homo sapiens ODAD3 in MSigDB transcription factor motif sets, through Pathway Commons

ODAD3 has its expression controlled by E2F1; ESRRA; GABPA; GABPB1; GABPB2; HNF4A; MIF; NR1H4; PCBP1; PITX2; TCF3; TFDP1; YY1; ZIC2.